Gene list: regulation of synapse assembly
Species: Homo sapiens
Database: Harmonizome dataset GO Biological Process Annotations 2025
Description: Any process that modulates the frequency, rate or extent of synapse assembly, the aggregation, arrangement and bonding together of a set of components to form a synapse. (Gene Ontology, GO_0051963)
Link: http://amigo.geneontology.org/amigo/term/GO:0051963
Set type: biological process
Association: gene-biological process associations from curated gene annotations
Measurement: association by literature curation

Genes (65):
NLGN1 LHFPL3 AMIGO2 IL1RAPL2 CYFIP2 EIF4G1 RAP2A EPHB2 BDNF LIN7C GHRL GRID2 MDGA1 LRFN5 WNT7A SRGAP2C LRFN4 CLSTN1 NLGN2 EPHB1 SNCA MYCBP2 NLGN4X SRGAP2B LRRC4B
NRXN1 IL1RAP EPHB3 SLIT3 MUSK SLITRK6 MEF2C SLITRK3 IL1RAPL1 DOCK1 GPC4 PDLIM5 TLR2 CLSTN3 LIN7A RHOG AMIGO3 LRRTM3 SLITRK4 AMIGO1 CLSTN2 PDZD11 SETD5 PTPRD SLITRK1
CUX2 DLG5 WNT3A SYNDIG1 ROBO2 SLITRK2 SRPX2 ARMCX5-GPRASP2 RAB17 NLGN3 VPS35 APP CHRNB2 SLITRK5 LIN7B
